# occipital horn syndrome

Organism: Saccharomyces cerevisiae S288C
Source: Alliance of Genome Resources disease annotations
Evidence codes: IEA electronic annotation; IMP mutant phenotype; ISS sequence or structural similarity

A metal metabolism disorder characterized by hyperelastic and bruisable skin, hernias, bladder diverticula, hyperextensible joints, varicosities, abnormal copper transport, and multiple skeletal abnormalities that has material basis in X-linked recessive inheritance of mutations in ATP7A on Xq21.1. This disorder is allelic to Menkes disease.

Associated genes (1):
- CCC2 (Cu(2+)-transporting P-type ATPase CCC2): implicated, IMP PMID:30038027; ISS based on ATP7A (Hsa) PMID:30038027 | implicated via orthology, IEA based on ATP7A (Hsa)

Identifier: DOID:0111272
Synonyms: EDS9; EDS IX; Ehlers-Danlos syndrome, occipital horn type; Ehlers-Danlos syndrome type 9; Ehlers-Danlos syndrome type IX; OHS
Parent terms: is a X-linked recessive disease; is a Ehlers-Danlos syndrome; is a cutis laxa; is a metal metabolism disorder
